GO term: diaminopimelate epimerase activity
Species: Pseudomonas aeruginosa PAO1
Database: Gene Ontology annotations
Description: Catalysis of the reaction: LL-2,6-diaminopimelate = meso-2,6-diaminopimelate.
Identifier: GO:0008837
Parent terms: is a amino-acid racemase activity
Aspect: molecular function
Evidence codes: IBA biological aspect of ancestor; IEA electronic annotation; ISS sequence or structural similarity

Genes annotated directly (1):
- dapF (diaminopimelate epimerase): enables, IEA; IBA; ISS PMID:2689171
